Organism: Gallus gallus
Source: Gene Ontology annotations
Aspect: biological process
Evidence codes: IEA electronic annotation

Genes annotated directly (2):
- CTPS1 (CTP synthase 1): involved in, IEA
- EP300 (E1A binding protein p300): involved in, IEA

Further genes annotated to more specific terms (2):
BAZ1B, SMARCA5

GO term: negative regulation of chromosome condensation
Any process that stops, prevents or reduces the frequency, rate or extent of chromosome condensation.
Identifier: GO:1902340
Synonyms: down regulation of chromosome condensation; down regulation of eukaryotic chromosome condensation; down regulation of nuclear chromosome condensation; down-regulation of chromosome condensation; down-regulation of eukaryotic chromosome condensation; down-regulation of nuclear chromosome condensation
Parent terms: is a regulation of chromosome condensation; is a negative regulation of chromosome organization
Regulates: negatively regulates chromosome condensation
Child terms with annotated genes: negative regulation of mitotic chromosome condensation (2)
